# Nephrin interactions

Organism: Homo sapiens
Source: Harmonizome dataset Reactome Pathways 2014
Set type: pathway

Genes (22):
- ACTN1 (actinin alpha 1)
- ACTN2 (actinin alpha 2)
- ACTN3 (actinin alpha 3)
- ACTN4 (actinin alpha 4)
- CASK (calcium/calmodulin dependent serine protein kinase)
- CD2AP (CD2 associated protein)
- FYN (FYN proto-oncogene, Src family tyrosine kinase)
- IQGAP1 (IQ motif containing GTPase activating protein 1)
- KIRREL1 (kirre like nephrin family adhesion molecule 1)
- KIRREL2 (kirre like nephrin family adhesion molecule 2)
- KIRREL3 (kirre like nephrin family adhesion molecule 3)
- MAGI2 (membrane associated guanylate kinase, WW and PDZ domain containing 2)
- NCK1 (NCK adaptor protein 1)
- NCK2 (NCK adaptor protein 2)
- NPHS1 (NPHS1 adhesion molecule, nephrin)
- PIK3CA (phosphatidylinositol-4,5-bisphosphate 3-kinase catalytic subunit alpha)
- PIK3CB (phosphatidylinositol-4,5-bisphosphate 3-kinase catalytic subunit beta)
- PIK3R1 (phosphoinositide-3-kinase regulatory subunit 1)
- PIK3R2 (phosphoinositide-3-kinase regulatory subunit 2)
- SPTAN1 (spectrin alpha, non-erythrocytic 1)
- SPTBN1 (spectrin beta, non-erythrocytic 1)
- WASL (WASP like actin nucleation promoting factor)

Link: http://www.reactome.org/PathwayBrowser/#/R-HSA-373753
